microRNA set: proximal/distal pattern formation (GO:0009954)
Species: Rattus norvegicus
Database: miEAA, GO Annotations indirect mature

microRNAs (1):
rno-miR-200a-3p
